Organism: Homo sapiens
Source: Harmonizome dataset PID Pathways
Set type: pathway
Association: protein-pathway associations from curated pathways
Measurement: association by literature curation

Genes (54):
- RPS6KB1 (ribosomal protein S6 kinase B1)
- AXIN1 (axin 1)
- XIAP (X-linked inhibitor of apoptosis)
- YWHAE (tyrosine 3-monooxygenase/tryptophan 5-monooxygenase activation protein epsilon)
- DAB2 (DAB adaptor protein 2)
- SMAD7 (SMAD family member 7)
- CAMK2A (calcium/calmodulin dependent protein kinase II alpha)
- SMAD2 (SMAD family member 2)
- EIF2A (eukaryotic translation initiation factor 2A)
- PPP2CB (protein phosphatase 2 catalytic subunit beta)
- TAB2 (TGF-beta activated kinase 1 (MAP3K7) binding protein 2)
- SHC1 (SHC adaptor protein 1)
- PPP1CA (protein phosphatase 1 catalytic subunit alpha)
- CAV1 (caveolin 1)
- ITCH (itchy E3 ubiquitin protein ligase)
- RNF111 (ring finger protein 111)
- PPP1R15A (protein phosphatase 1 regulatory subunit 15A)
- MAP3K7 (mitogen-activated protein kinase kinase kinase 7)
- TGFB2 (transforming growth factor beta 2)
- SMAD4 (SMAD family member 4)
- CTNNB1 (catenin beta 1)
- TAB1 (TGF-beta activated kinase 1 (MAP3K7) binding protein 1)
- PPP2R2A (protein phosphatase 2 regulatory subunit Balpha)
- STRAP (serine/threonine kinase receptor associated protein)
- DACT2 (dishevelled binding antagonist of beta catenin 2)
- WWP1 (WW domain containing E3 ubiquitin protein ligase 1)
- DAXX (death domain associated protein)
- DYNLRB1 (dynein light chain roadblock-type 1)
- BAMBI (BMP and activin membrane bound inhibitor)
- TGFB3 (transforming growth factor beta 3)
- ARRB2 (arrestin beta 2)
- SMURF1 (SMAD specific E3 ubiquitin protein ligase 1)
- SKIL (SKI like proto-oncogene)
- PDPK1 (3-phosphoinositide dependent protein kinase 1)
- TGFB1 (transforming growth factor beta 1)
- SMAD3 (SMAD family member 3)
- YAP1 (Yes1 associated transcriptional regulator)
- TGFBR3 (transforming growth factor beta receptor 3)
- PML (PML nuclear body scaffold)
- SOS1 (SOS Ras/Rac guanine nucleotide exchange factor 1)
- SPTBN1 (spectrin beta, non-erythrocytic 1)
- OCLN (occludin)
- ZFYVE9 (zinc finger FYVE-type containing 9)
- PPP2CA (protein phosphatase 2 catalytic subunit alpha)
- NEDD4L (NEDD4 like E3 ubiquitin protein ligase)
- ZFYVE16 (zinc finger FYVE-type containing 16)
- TGFBR2 (transforming growth factor beta receptor 2)
- GRB2 (growth factor receptor bound protein 2)
- PARD6A (par-6 family cell polarity regulator alpha)
- RHOA (ras homolog family member A)
- TGFBR1 (transforming growth factor beta receptor 1)
- SMURF2 (SMAD specific E3 ubiquitin protein ligase 2)
- FKBP1A (FKBP prolyl isomerase 1A)
- CCN2 (cellular communication network factor 2)

Gene set: TGF-beta receptor signaling
Link: http://public.ndexbio.org/#/network/1f188fcc-6196-11e5-8ac5-06603eb7f303
